CD8 T cell, Peripheral blood, Non-small Cell Lung Cancer
Homo sapiens, CellMarker 2.0

Papers: Determining cell type abundance and expression from bulk tissues with digital cytometry. Nature biotechnology 2019 (PMID 31061481)
Tissue: Peripheral blood
Condition: Non-small Cell Lung Cancer

Marker genes (3):
- CD3E (CD3 epsilon subunit of T-cell receptor complex): experiment (PMID 31061481)
- CD8A (CD8 subunit alpha): experiment (PMID 31061481)
- CD8B (CD8 subunit beta): experiment (PMID 31061481)
